Organism: Canis lupus familiaris
Source: Gene Ontology annotations
Aspect: biological process
Evidence codes: IEA electronic annotation

Genes annotated directly (2):
- EP300 (E1A binding protein p300): involved in, IEA
- SCN11A (sodium voltage-gated channel alpha subunit 11): involved in, IEA

GO term: thigmotaxis
The directed movement of an organism along a spatial gradient of mechanical contact with solid surfaces, typically manifested as a preference for maintaining proximity to walls, edges, or boundaries.
Identifier: GO:0001966
Synonyms: taxis in response to touch stimulus
Parent terms: is a behavior
